microRNA set: PITPNM3
Species: Homo sapiens
Database: miEAA, miRTarBase mature

microRNAs (90):
hsa-miR-1207-5p, hsa-miR-1236-3p, hsa-miR-1271-5p, hsa-miR-130b-5p, hsa-miR-1321, hsa-miR-182-5p, hsa-miR-183-5p, hsa-miR-2276-5p, hsa-miR-3120-5p, hsa-miR-3183, hsa-miR-323b-5p, hsa-miR-339-3p, hsa-miR-3667-3p, hsa-miR-3670, hsa-miR-3689d, hsa-miR-3940-5p, hsa-miR-410-5p, hsa-miR-4287, hsa-miR-4297, hsa-miR-4421, hsa-miR-4433b-5p, hsa-miR-4469, hsa-miR-4507, hsa-miR-4510, hsa-miR-4646-3p,
hsa-miR-4659a-5p, hsa-miR-4659b-5p, hsa-miR-4685-3p, hsa-miR-4707-3p, hsa-miR-4713-5p, hsa-miR-4722-5p, hsa-miR-4723-3p, hsa-miR-4736, hsa-miR-4739, hsa-miR-4753-3p, hsa-miR-4756-5p, hsa-miR-4763-3p, hsa-miR-4768-3p, hsa-miR-4768-5p, hsa-miR-4776-3p, hsa-miR-494-5p, hsa-miR-5001-3p, hsa-miR-511-5p, hsa-miR-5189-3p, hsa-miR-556-5p, hsa-miR-5581-5p, hsa-miR-5590-5p, hsa-miR-5699-3p, hsa-miR-593-5p, hsa-miR-6127,
hsa-miR-6129, hsa-miR-6130, hsa-miR-6133, hsa-miR-6134, hsa-miR-629-3p, hsa-miR-642a-5p, hsa-miR-6515-3p, hsa-miR-6728-3p, hsa-miR-6740-3p, hsa-miR-6741-3p, hsa-miR-6742-3p, hsa-miR-6747-3p, hsa-miR-6748-3p, hsa-miR-6769a-5p, hsa-miR-6769b-3p, hsa-miR-6769b-5p, hsa-miR-6771-3p, hsa-miR-6780a-3p, hsa-miR-6793-5p, hsa-miR-6799-5p, hsa-miR-6809-3p, hsa-miR-6817-3p, hsa-miR-6830-3p, hsa-miR-6833-3p, hsa-miR-6845-3p,
hsa-miR-6847-3p, hsa-miR-6851-5p, hsa-miR-6867-3p, hsa-miR-6873-3p, hsa-miR-6873-5p, hsa-miR-6881-3p, hsa-miR-6888-3p, hsa-miR-6892-3p, hsa-miR-7108-3p, hsa-miR-7110-3p, hsa-miR-7111-3p, hsa-miR-7113-3p, hsa-miR-7150, hsa-miR-7152-5p, hsa-miR-96-5p
